Organism: Homo sapiens
Source: Enrichr library ARCHS4 TFs Coexp
Set type: genes whose expression correlates most with the named gene across public RNA-seq samples
Resource: http://amp.pharm.mssm.edu/archs4

Genes (299):
ABC13-47656900H15.1, ABCB10, ABHD17AP1, ADAMTS17, ALAS2, ALDH5A1, ALYREF, ANK1, ANKLE1, ANKRD9, ARHGAP11A, ARHGAP19, ARID1A, ASCC2, ASPM, ATAD2, ATAD5, AURKB, B4GALT3, BARD1, BCL2L1, BIRC5, BLM, BLVRB, BPGM,
BRCA1, BRCA2, BRI3BP, BRIP1, BTNL10P, BUB1B, C21orf58, CA1, CCDC112, CCNA2, CCND3, CCNE2, CCNF, CD1B, CD1E, CDC25A, CDC45, CDC6, CDCA3, CDCA5, CDCA7, CDCA8, CDKN2C, CDT1, CENPK,
CENPM, CENPO, CENPU, CENPUP2, CHAF1A, CHAF1B, CKAP2L, CLSPN, CNPPD1, CPOX, CR1L, CTC-756D1.1, CTD-2116N17.1, DCAF12, DCK, DHFR, DMTN, DNAJC9, DTL, DTX1, E2F1, E2F8, EIF2AK1, ELL3, EPB42,
EPOR, ERFE, ERMAP, ESCO2, ESPL1, EXO1, EZH2, FAM111B, FAM117A, FANCA, FANCD2, FANCI, FBXO5, FBXO7, FBXO9, FECH, FEN1, FHDC1, FOXM1, FOXO3, GATA1, GCSAM, GINS1, GLRX5, GMPR,
GTSE1, GYPA, GYPB, GYPC, H2AX, HASPIN, HBA1, HBA2, HBB, HBBP1, HBD, HBG1, HBG2, HBM, HBQ1, HCFC1, HELLS, HEMGN, HJURP, HMBS, HMGB2, HMGN2, HMGXB4, HPS1, IBA57,
IFIT1B, IKZF1, IKZF3, INCENP, IRAG2, ISCA1P1, KEL, KIF11, KIF15, KIF18B, KIF22, KIF2C, KIFC1, KLF1, KMT5A, KNTC1, LBR, LEF1, LIG1, LMNB1, LYL1, MAP2K3, MARCHF8, MAZ, MCM10,
MCM2, MCM3, MCM4, MCM5, MCM6, MCM7, MCM8, MICB, MIMS2, MKI67, MMS22L, MPP1, MSH5, MTFR2, MXI1, MYBL2, NATD1, NCAPD2, NCAPD3, NCAPG, NCAPG2, NCAPH, NDC80, NDE1, NEIL3,
NEMP1, NSD2, NSUN3, NUDT4B, NUDT4P2, NUGGC, NUP153, NUP210, NUP50, NUSAP1, OR2W3, ORC1, OSBP2, PCLAF, PCNA, PGAM5, PHOSPHO1, PIM1, PKMYT1, PLAGL2, PLK4, PNP, POC1A, POLA2, POLD1,
POLE, POLQ, POLR2D, PRDX2, PRKDC, PROSER3, PRR11, RAD54L, RAG2, RANBP10, RANBP3, RBBP8, RBM38, RECQL4, RFC4, RFC5, RFWD3, RGS13, RHCE, RHD, RHOH, RIOK3, RNASEH2A, RNF10, RP11-424C20.2,
RRM1, RRM2, SDE2, SEC14L4, SF3B3, SHCBP1, SIAH2, SKA1, SLC14A1, SLC1A5, SLC25A37, SLC25A39, SLC4A1, SLC6A9, SMC1A, SMC2, SMC4, SMIM1, SNCA, SPC24, SPTA1, SPTB, SRSF10, SRSF2, ST6GALNAC4,
STIL, STK11, STRADB, TAL1, TANGO2, TCF19, TCF3, TCF7, TESC, TFDP1, TFDP2, TICRR, TIMELESS, TMCC2, TMEM131L, TMEM86B, TMPO, TONSL, TOPBP1, TPX2, TRAV9-2, TRBV6-6, TRIM10, TRIM58, TRIM65,
TROAP, TSPO2, TUBA1B, TWNK, TYMS, UBE2J1, UBE2O, UBE2T, UIMC1, USP1, VDAC1P6, WDR62, WDR76, WDR90, XK, XPO7, XRCC2, XRCC3, YOD1, YPEL4, ZGRF1, ZNF101, ZNF367, ZWINT

Set: E2F2 human tf ARCHS4 coexpression
